# SMC1B (structural maintenance of chromosomes 1B)

Organism: Homo sapiens
Source: TransmiR v3, ChIP-seq

Level 1: binding at a predicted promoter (1):
hsa-mir-12136
